# mir302b

Organism: Homo sapiens
Source: Harmonizome dataset GeneRIF Biological Term Annotations
Set type: biological term
Association: gene-biological term associations from literature-supported statements describing functions of genes
Measurement: association by literature curation

Genes (9):
- AKT2 (AKT serine/threonine kinase 2)
- BCL2 (BCL2 apoptosis regulator)
- MIR302A (microRNA 302a)
- CDKN1A (cyclin dependent kinase inhibitor 1A)
- MIR302B (microRNA 302b)
- MIR302C (microRNA 302c)
- CCND2 (cyclin D2)
- ERBB4 (erb-b2 receptor tyrosine kinase 4)
- MIR497 (microRNA 497)
